Relations of Homo sapiens RSU1 in curated interaction databases, through Pathway Commons

RSU1 interacts with ACP6 (BioGRID) [PMID 17353931]; APP (BioGRID) [PMID 21832049]; ASXL2 (BioGRID) [PMID 36180891]; CBS (BioGRID) [PMID 26344197]; CLEC16A (BioGRID) [PMID 36538041]; CUL3 (BioGRID) [PMID 35563538]; CUL4A (BioGRID) [PMID 32235678]; DAZAP1 (BioGRID) [PMID 26344197]; DHX15 (BioGRID) [PMID 26344197]; DYNC1I2 (BioGRID) [PMID 28718761]; EFTUD2 (BioGRID) [PMID 28515276]; ELAVL1 (BioGRID) [PMID 19322201]; FAM114A1 (BioGRID) [PMID 22863883]; FBXW7 (BioGRID) [PMID 33658012]; FKBP5 (BioGRID) [PMID 35271311]; FLNB (BioGRID) [PMID 26344197]; FN1 (IntAct/BioGRID) [PMID 19738201]; GCNT1 (IntAct) [PMID 23027862]; GSK3B (IntAct/BioGRID) [PMID 21900206]; HADH (BioGRID) [PMID 26344197]; HGS (BioGRID) [PMID 19019082]; HNF4A (BIND) [PMID 14988562]; HNRNPA3 (BioGRID) [PMID 26344197]; HNRNPL (BioGRID) [PMID 28611215]; HSCB (BioGRID) [PMID 33957083].
RSU1 interacts with ICAM2 (BioGRID) [PMID 33961781]; ILK (IntAct/BioGRID) [PMID 17353931, 23455922, 25852190, 26186194, 26344197, 26496610 and 5 more]; KAT6A (BioGRID) [PMID 36180891]; LIMS1 (IntAct/BioGRID/HPRD) [PMID 15878342, 23414517, 25416956, 26186194, 26344197, 28514442 and 2 more]; LIMS2 (BioGRID) [PMID 33961781]; LRCH3 (IntAct/BioGRID) [PMID 24255178]; LRRK1 (BioGRID) [PMID 20697350]; MAPK3 (IntAct/BioGRID) [PMID 32707033]; MAX (BIND) [PMID 12808131]; MECOM (BioGRID) [PMID 23858473]; NDUFA8 (BioGRID) [PMID 26344197]; NTMT1 (BioGRID) [PMID 26344197]; NUDCD1 (IntAct) [PMID 29021621]; PARVA (IntAct/BioGRID) [PMID 22863883, 26186194, 26344197, 28514442, 33961781]; PARVB (IntAct/BioGRID) [PMID 26186194, 28514442, 33961781]; PARVG (IntAct/BioGRID) [PMID 26186194, 28514442, 33961781]; PFKP (BioGRID) [PMID 26344197]; PLEKHA4 (BioGRID) [PMID 31091453]; PPAT (BioGRID) [PMID 22863883]; PRKN (BioGRID) [PMID 35256949]; PSKH1 (IntAct/BioGRID) [PMID 32707033]; RAC1 (BioGRID) [PMID 31871319]; RAF1 (BioGRID/HPRD) [PMID 8816460, 36244648]; SEC24D (BioGRID) [PMID 22863883]; SPDYE4 (IntAct) [PMID 35016035].
RSU1 interacts with STAU1 (BioGRID) [PMID 36232890]; SUGT1 (IntAct/BioGRID) [PMID 25036637, 33961781]; SUZ12 (BioGRID) [PMID 27634302]; TAF1 (BIND) [PMID 12808131]; TENT5C (BioGRID) [PMID 32963011]; TIAL1 (BioGRID) [PMID 26344197]; TKT (BioGRID) [PMID 26344197]; TRIM67 (BioGRID) [PMID 36215168]; USP3 (BioGRID) [PMID 26344197]; VCP (BioGRID) [PMID 23383273]; ZRANB1 (BioGRID) [PMID 35944360].